# increased susceptibility to myocardial ischemic injury

Organism: Mus musculus
Source: Mouse Genome Informatics, Mammalian Phenotype annotations of single-gene genotypes

more severe response, such as increased incidence and/or size of necrotic tissue, to lack of adequate blood flow resulting from trauma or disease, to support the normal functioning of the myocardium compared to controls

Genes whose perturbation gives this phenotype (8):
- Fbxw5 (F-box and WD-40 domain protein 5): Fbxw5<em1Syli>/Fbxw5<em1Syli> PMID:32971071
- Cirpil (cardiac ischemia reperfusion associated p53 interacting lncRNA): Cirpil<em1Zpan>/Cirpil<em1Zpan> PMID:35851102
- Cd74 (CD74 antigen (invariant polypeptide of major histocompatibility complex, class II antigen-associated)): Cd74<tm1Eae>/Cd74<tm1Eae> PMID:24983315
- Ppid (peptidylprolyl isomerase D (cyclophilin D)): Ppid<em1Cask>/Ppid<em1Cask> PMID:37696137
- Camk2n1 (calcium/calmodulin-dependent protein kinase II inhibitor 1): Camk2n1<em1Lyg>/Camk2n1<em1Lyg> PMID:33746041
- Mif (macrophage migration inhibitory factor (glycosylation-inhibiting factor)): Mif<tm1Dvd>/Mif<tm1Dvd> PMID:24983315
- Abi3bp (ABI family member 3 binding protein): Abi3bp<tm1Tac>/Abi3bp<tm1Tac> PMID:25296984
- Pten (phosphatase and tensin homolog): Pten<tm1.1Yxy>/Pten<tm1.1Yxy> PMID:29969932

Further genes annotated to more specific terms (28):
- Aifm1 (apoptosis-inducing factor, mitochondrion-associated 1)
- Alkbh7 (alkB homolog 7)
- Apod (apolipoprotein D)
- Becn1 (beclin 1, autophagy related)
- Cirbil (cardiac injury related BCLAF1-inhibiting lncRNA)
- Creg1 (cellular repressor of E1A-stimulated genes 1)
- Fgf2 (fibroblast growth factor 2)
- Gdf15 (growth differentiation factor 15)
- Gsk3b (glycogen synthase kinase 3 beta)
- Hmox1 (heme oxygenase 1)
- Il10 (interleukin 10)
- Kit (Kit proto-oncogene receptor tyrosine kinase)
- Laptm4b (lysosomal-associated protein transmembrane 4B)
- Lims2 (LIM and senescent cell antigen like domains 2)
- Mapk1 (mitogen-activated protein kinase 1)
- Mir214 (microRNA 214)
- Mydgf (myeloid derived growth factor)
- Nol3 (nucleolar protein 3 (apoptosis repressor with CARD domain))
- Nos2 (nitric oxide synthase 2, inducible)
- Nt5e (5' nucleotidase, ecto)
- Pkn1 (protein kinase N1)
- Prkce (protein kinase C, epsilon)
- Sod1 (superoxide dismutase 1, soluble)
- Stat1 (signal transducer and activator of transcription 1)
- Tgm2 (transglutaminase 2, C polypeptide)
- Thbd (thrombomodulin)
- Tsc2 (TSC complex subunit 2)
- Ywhaq (tyrosine 3-monooxygenase/tryptophan 5-monooxygenase activation protein theta)

Identifier: MP:0031217
Synonyms: decreased resistance to myocardial ischaemic injury; decreased resistance to myocardial ischemic injury; increased susceptibility to myocardial ischaemic injury; reduced resistance to myocardial ischaemic injury; reduced resistance to myocardial ischemic injury
Parent terms: is a increased susceptibility to injury; is a abnormal response to myocardial ischemic injury
Child terms with annotated genes: increased myocardial infarct size (32)
